Organism: Homo sapiens
Source: Human Phenotype Ontology gene annotations

Genes with this phenotype in their diseases (1):
- ANO10 (anoctamin 10): autosomal recessive spinocerebellar ataxia 10 (OMIM:613728, 8/8)

Genes in whose patients this phenotype was looked for and not seen (1):
- PNPLA6 (patatin like domain 6, lysophospholipase): Boucher-Neuhauser syndrome (OMIM:215470, 0/7)

Phenotype: Hyperactive Achilles reflex
Increased intensity of the Achilles reflex.
Identifier: HP:0033206
Synonyms: Hyperactive ankle jerk reflex; Hyperactive ankle reflex
Parent terms: is a Lower limb hyperreflexia
